Organism: Homo sapiens
Source: TISSUES (Jensen lab), knowledge channel; confidence from 1 to 5
Aspect: BrendaTissueOBO

Genes annotated directly: confidence 4, UniProtKB-RC (4):
- ENTPD4 (ectonucleoside triphosphate diphosphohydrolase 4)
- CBLC (Cbl proto-oncogene C)
- MUC17 (mucin 17, cell surface associated)
- RIPK2 (receptor interacting serine/threonine kinase 2)

Term: pancreatic adenocarcinoma cell line
Identifier: BTO:0001521
Parent terms: is a adenocarcinoma cell line; is a pancreatic cancer cell line
